aortic valve disease
Xenopus tropicalis, Alliance of Genome Resources disease annotations

A heart valve disease that is located in the aortic valve.

Identifier: DOID:62
Synonyms: aortic heart disease; aortic valve disorder; aortic valvular heart disease; aortic valvular heart disorder
Parent terms: is a heart valve disease; is a aortic disease
Child terms with annotated genes: bicuspid aortic valve disease (11); aortic valve stenosis (180); aortic valve insufficiency (2)
Evidence codes: IEA electronic annotation

Associated genes (6):
- nos3 (nitric oxide synthase 3): implicated via orthology, IEA based on Nos3 (Mmu)
- eln1 (tropoelastin 1): implicated via orthology, IEA based on Eln (Mmu)
- rbpj (recombination signal binding protein for immunoglobulin kappa J region): implicated via orthology, IEA based on Rbpj (Mmu)
- hey2 (hes related family bHLH transcription factor with YRPW motif 2): implicated via orthology, IEA based on Hey2 (Mmu)
- adamts19 (ADAM metallopeptidase with thrombospondin type 1 motif 19): implicated via orthology, IEA based on Adamts19 (Mmu)
- egfr (epidermal growth factor receptor): implicated via orthology, IEA based on Egfr (Mmu)

Further genes annotated to more specific terms (188):
myl7, nop2, myoz2, ndufs2, LOC101730386, esr2, bcl2, vdr, cd40lg, ace, dnajc30, LOC108644500, LOC100493121, map1lc3a, vcl, cyp1b1, wdr1, tnf, exoc5, htr2b, gtf2i, slc25a5, map3k7, actc1, vwf,
alpk3, ucn, gtpbp3, fnip1, LOC100495212, myh4l, cyp1a1, apob, baz1b, tcap, hmox1, acad9, notch1, lmna, hspd1, flnc, lox, cox6b1, corin, myl11, bud23, actg1, jarid2, ppp3cb, myh2,
tnnc1, prkag2, nkx2-5, cd36, smad6, xirp1, src, myh7l, LOC100485637, rfc5, eno3, rcc1l, myh8, tnfrsf11b, nsun5, myl2, cyp4f22, adgrl4, ctsg, ahr, retn.3, orai2, LOC100495968, capn2, mmp9.2,
erbb2, casq2, ncf1, klhl24, cd36l, myl10, hras, ptpn11, ttn, fto, LOC100494743, egr1, mtpn, becn1, dlg4, krasl, slc25a4, nexn, cox15, LOC100495065, agt, myo6, fzd9, LOC116408818, calm2,
myl3, ankrd1, trmt5, edn1, fzd3, nppa, cav1, ccn2, ogt, LOC101730384, ephx2, actb, jph2, fhod3, gata5, cav3.2, il6, casp3.2, eif4h, pepd, rfc2, mbl2, mypn, adrb1, igf1,
pln, csrp3, tpm1, mmp2, trim63, myh3, nfatc1, stim1, kras, cacnb2, igf1r, stim2, bambi, fkbp6, meis2, orai1, fads2, mybpc3, limk2, LOC100495802, tnnt2, cacna1c, cyp4f2, dnmt1, LOC100494903,
mmp1, elac2, nras, myh15, sp7, klhl41, lgals3, ctf1, tnni3, pkd1, sco1, cs, gtf2ird1, adm, coa6, ndufa7, myh7b, myh4, lztr1, ctsl, nppc, ace2, calm1, fhl1, timp2,
lamp2, nmnat2, clip2, sco2, robo4, myl9, limk1, coa5, enpp1, cav3, sdhd, myh13, ptpn1
